microRNA set: SLC6A17
Species: Homo sapiens
Database: miEAA, NPInter mature

microRNAs (1):
- hsa-miR-629-3p
